# Spondyloepimetaphyseal dysplasia Strudwick type

Organism: Homo sapiens
Source: Enrichr library Rare Diseases AutoRIF ARCHS4 Predictions
Set type: genes associated with a disease
Resource: https://amp.pharm.mssm.edu/geneshot/

Genes (200):
AC005077.14, ARHGAP39, SERPINA7, TAOK2, COL5A2, ASGR1, CABIN1, ACIN1, BTBD2, C4A, SREBF2, SERPINA5, NPIPA1, PLXNB2, SGSM2, ERF, COL27A1, SLC39A7, F2, FKBP10, UGT2B10, TEAD3, APOH, MEGF8, RRBP1,
CUL7, MTSS2, LUM, AMBP, LAMB2, CHPF, ASPN, AHSG, VWA1, BAG6, PTMS, FOXP4, ITIH2, PROC, PLOD1, SLC12A4, SLC39A14, ARHGAP35, NFE2L1, SLC22A23, COL18A1, SDC2, HLF, PCYT2, SORBS3,
APOB, SH3PXD2A, C3, DNAJB2, MAPK8IP3, ARHGEF25, DHRS2, ARHGEF17, PRODH2, VAV2, SFRP4, AEBP1, NLGN2, ZC3H7B, IGFBP1, TM9SF4, MOGS, SHC2, ARFGAP1, RUSF1, PRRC2B, DVL3, ISM1, HDLBP, AGT,
A2M, CP, GPT2, CDC42BPB, F5, SORT1, SP5, ETV4, SERPINA3, DDR1, CTNND1, ALDH4A1, BOK, ORMDL3, ASGR2, SCRIB, TEAD2, TNFRSF19, BPIFB2, ACSS3, MMP15, APP, FGFR4, DAB2IP, ITIH3,
ZMYM3, PLXNB1, CTSK, SEMA4G, MST1, ATRN, EPS8L2, C4B_2, RTKN, NOMO1, SLC22A31, TSPAN9, TTYH3, PBX2, SERPIND1, ANGPTL2, ATN1, LZTS2, C2orf72, SLC25A29, HS6ST1, FRAS1, COL4A5, B4GALNT4, HTRA1,
CHAD, SERPINH1, ITGB5, CRLF1, CPSF1, ERBB3, SERPINA11, IGF2, SMO, CEMIP2, COL22A1, PTK7, GTF2IP4, MYRF, C2, NID1, FMNL2, ATXN2L, SERPINF1, IBSP, DUSP9, SERPINA1, CTHRC1, SBF1, GLUD1,
MEPE, KIAA1217, TF, AFDN, MINK1, EPB41L2, ABCC2, RP11-958N24.1, COL16A1, ISM2, CDC42EP1, PEG3, CFI, APOM, SNRNP70, CLSTN3, LAMB1, POR, DAG1, TMEM63B, SOX10, ADAMTS7, MST1P2, RELN, KAT2A,
MMP11, CCDC183, PLXNB3, ACAP3, NOTUM, GPC3, MDFI, NOMO2, PLCG1, SH3PXD2B, OBSL1, DMP1, FREM1, SERPINF2, FGL1, PTPRS, SOST, NKD1, SELENON, LRP5, EML4, C5, KANK1, BCL2L2, CDK18
